Organism: Macaca mulatta
Source: Gene Ontology annotations
Aspect: molecular function
Evidence codes: IBA biological aspect of ancestor; IEA electronic annotation; ISS sequence or structural similarity

Genes annotated directly (2):
- CLEC7A (C-type lectin domain containing 7A): enables, IBA; IEA; ISS
- TRIM5 (tripartite motif containing 5): enables, IEA; ISS

Genes annotated directly: enables, IBA (21):
LOC718576, FCER2, CD207, CLEC4A, SFTPD, CLEC4G, CLEC10A, TLR8, CLEC4F, CD209, LOC718594, ASGR2, CLEC17A, SFTPA1, PYCARD, LOC701715, MBL1, LOC705334, COLEC10, CD209L2, CLEC4C

Genes annotated directly: enables, IEA (14):
AIM2 CLEC12A DHX16 FCN3 GZMK LOC712405 MARCO MSR1 NLRP6 RIGI SCARA5 TLR2 TLR3 TLR5

Genes annotated directly: enables, IBA; IEA (12):
CLEC4E, TLR7, COLEC12, NLRP1, CLEC6A, TLR9, CLEC4D, C1QTNF6, NOD2, ASGR1, MBL2, NOD1

Further genes annotated to more specific terms (13):
- CD14 (CD14 molecule)
- CD180 (CD180 molecule)
- CD36 (CD36 molecule)
- LY96 (lymphocyte antigen 96)
- PGLYRP1 (peptidoglycan recognition protein 1)
- PGLYRP2 (peptidoglycan recognition protein 2)
- PGLYRP3 (peptidoglycan recognition protein 3)
- PGLYRP4 (peptidoglycan recognition protein 4)
- PTAFR (platelet activating factor receptor)
- SCARB1 (scavenger receptor class B member 1)
- TLR1 (toll like receptor 1)
- TLR4 (toll like receptor 4)
- TLR6 (toll like receptor 6)

GO term: pattern recognition receptor activity
Combining with a pathogen-associated molecular pattern (PAMP), a structure conserved among microbial species to initiate an innate immune response.
Identifier: GO:0038187
Synonyms: PRR; PRR activity
Parent terms: is a signaling receptor activity
Child terms with annotated genes: lipopolysaccharide immune receptor activity (9); peptidoglycan immune receptor activity (4); lipoteichoic acid immune receptor activity (1); double-stranded RNA immune receptor activity (1)
